LINC02080
Homo sapiens, Enrichr library lncHUB lncRNA Co-Expression

Set type: genes whose expression correlates most with the named gene across public RNA-seq samples
Resource: https://amp.pharm.mssm.edu/lnchub/

Genes (100):
AGO3, ANKRD36, ANKRD36B, ARID1B, ARL17A, ARL17B, ARRDC5, ATG16L2, ATXN3, BAZ2B, BTBD18, C11orf21, C20orf203, C2orf92, CARD8, CATSPER2, CCDC200, CCDC62, CD160, DNHD1, EBLN2, FAM186B, FAM228B, FAM229A, GAB3,
GAPT, HMBOX1, HSH2D, KANSL1, KMT2A, LINGO3, LRRC37A, LRRC37A2, LRRC37A3, LRRC37B, LUC7L3, LY6G5B, LYL1, MDM4, NAIP, NFE2, NKTR, NPIPB12, NPIPB13, NPIPB2, NPIPB3, NPIPB4, NPIPB5, NPIPB6, NPIPB8,
NPIPB9, NUTM2G, OR4K2, OR9Q1, PEAK3, PNISR, POLG2, PPP5D1P, PROP1, PROX2, RBM26, RBM5, RSKR, SEC31B, SLC35G3, SLC35G4, SLC35G5, SPDYE1, SPDYE16, SPDYE2, SPDYE21, SPDYE2B, SPDYE5, SPDYE6, SPDYE8,
SPDYE9, SPN, SUGP2, TAAR5, TEX52, TMEM225, TRMT10B, TSSK3, TSSK4, VN1R1, ZNF141, ZNF169, ZNF26, ZNF333, ZNF439, ZNF445, ZNF493, ZNF506, ZNF546, ZNF660, ZNF70, ZNF785, ZNF8, ZNF814, ZNF852
